Organism: Rattus norvegicus
Source: Gene Ontology annotations
Aspect: biological process
Evidence codes: IBA biological aspect of ancestor; IEA electronic annotation; ISO sequence orthology; ISS sequence or structural similarity

Genes annotated directly (5):
- Asb2 (ankyrin repeat and SOCS box-containing 2): involved in, ISO
- Bin2 (bridging integrator 2): involved in, ISS; IBA; ISO
- Dbnl (drebrin-like): involved in, ISS; IEA; ISO
- Farp2 (FERM, ARH/RhoGEF and pleckstrin domain protein 2): involved in, IEA; ISO
- Sh3pxd2b (SH3 and PX domains 2B): involved in, IEA; ISO

Genes annotated directly: acts upstream of or within, ISO (4):
Tns3 Dock5 Diaph3 Rho

GO term: podosome assembly
The aggregation, arrangement and bonding together of a set of components to form a podosome, an actin-rich adhesion structure characterized by formation upon cell substrate contact and localization at the substrate-attached part of the cell.
Identifier: GO:0071800
Parent terms: is a protein-containing complex assembly; is a plasma membrane bounded cell projection assembly
